Compound: MISOPROSTOL
Species: Homo sapiens
Database: Probes & Drugs

Targets (13):
- PTGER2 (prostaglandin E receptor 2): agonist; biochemical pActivity 5.0
- PTGIR (prostaglandin I2 receptor): antagonist
- MAPT (microtubule associated protein tau): biochemical pActivity 4.7
- RORC (RAR related orphan receptor C): biochemical pActivity 4.45
- POLB (DNA polymerase beta): biochemical pActivity 4.7
- PTGER3 (prostaglandin E receptor 3): agonist; biochemical pActivity 6.5; drug target
- PTGER4 (prostaglandin E receptor 4): agonist; biochemical pActivity 5.3
- TGR: biochemical pActivity 4.25
- NPSR1 (neuropeptide S receptor 1): biochemical pActivity 4.8
- ALDH1A1 (aldehyde dehydrogenase 1 family member A1): biochemical pActivity 4.4
- PTGER1 (prostaglandin E receptor 1): agonist
- PGR (progesterone receptor): biochemical pActivity 4.57
- LMNA (lamin A/C): biochemical pActivity 5.38
